# MECP2 regulates neuronal receptors and channels

Organism: Homo sapiens
Source: Harmonizome dataset Reactome Pathways 2024
Set type: pathway
Association: protein-pathway associations from curated pathways
Measurement: association by literature curation

Genes (18):
HDAC2, PTPN1, SLC2A3, SIN3A, NOTCH1, PTPN4, OPRK1, FKBP5, GRIN2A, GRIA2, GPRIN1, MET, CREB1, OPRM1, HDAC1, MECP2, GRIN2B, TRPC3

Link: https://reactome.org/PathwayBrowser/#/R-HSA-9022699
